Gene class: Elevated expression in Stellate cells (cell type group)
Species: Homo sapiens
Database: Human Protein Atlas

Genes (160):
- ARSI: (cell type enhanced, 25.8 nCPM)
- PI16: (group enriched, 161.4 nCPM)
- AWAT1: (cell type enhanced, 19.4 nCPM)
- LMCD1: (cell type enhanced, 458.3 nCPM)
- WFDC1: (cell type enhanced, 232.4 nCPM)
- OLFML1: (cell type enhanced, 51.6 nCPM)
- LYRM9: (cell type enhanced, 6.5 nCPM)
- HTR7: (group enriched, 45.2 nCPM)
- CCN2: (cell type enhanced, 2033.3 nCPM)
- ADRA1B: (cell type enhanced, 116.2 nCPM)
- FCN2: (group enriched, 38.7 nCPM)
- GDF2: (cell type enriched, 19.4 nCPM)
- FIBIN (fin bud initiation factor homolog): (cell type enhanced, 109.7 nCPM)
- SERPINH1: (cell type enhanced, 445.4 nCPM)
- COL5A2: (cell type enhanced, 626.1 nCPM)
- IGFBP6: (cell type enhanced, 632.6 nCPM)
- VKORC1: (cell type enhanced, 6.5 nCPM)
- NTF3: (cell type enhanced, 109.7 nCPM)
- SSC5D: (cell type enhanced, 51.6 nCPM)
- ADAMTS2 (ADAM metallopeptidase with thrombospondin type 1 motif 2): (cell type enhanced, 606.8 nCPM)
- HRH4: (cell type enhanced, 6.5 nCPM)
- MMP19: (cell type enhanced, 129.1 nCPM)
- FAM180A: (group enriched, 142.0 nCPM)
- TMEM204: (cell type enhanced, 83.9 nCPM)
- AOC3: (group enriched, 77.5 nCPM)
- HAUS7: (cell type enhanced, 6.5 nCPM)
- PELO: (group enriched, 6.5 nCPM)
- AGTR1: (cell type enhanced, 200.1 nCPM)
- TGFB3: (cell type enhanced, 64.5 nCPM)
- CORT: (cell type enhanced, 6.5 nCPM)
- TRPV2: (cell type enhanced, 51.6 nCPM)
- TNMD: (cell type enhanced, 6.5 nCPM)
- ABCC12: (cell type enhanced, 6.5 nCPM)
- MFAP4: (cell type enhanced, 225.9 nCPM)
- TONSL: (cell type enhanced, 6.5 nCPM)
- FOXF1: (group enriched, 38.7 nCPM)
- BMP10: (cell type enriched, 12.9 nCPM)
- NR2F1: (cell type enhanced, 238.8 nCPM)
- COL6A2: (cell type enhanced, 916.6 nCPM)
- COL3A1: (group enriched, 3789.0 nCPM)
- ENSG00000268361: (cell type enhanced, 12.9 nCPM)
- DPT: (cell type enhanced, 71.0 nCPM)
- DCN: (cell type enhanced, 3014.4 nCPM)
- HSPB2: (cell type enhanced, 6.5 nCPM)
- COLEC11: (cell type enriched, 813.3 nCPM)
- EPO (erythropoietin): (group enriched, 6.5 nCPM)
- COPZ2: (cell type enhanced, 109.7 nCPM)
- OLFML3: (group enriched, 664.8 nCPM)
- COL5A1 (collagen type V alpha 1 chain): (cell type enhanced, 542.2 nCPM)
- GIPC3: (cell type enhanced, 12.9 nCPM)
- COL1A2: (cell type enhanced, 4421.5 nCPM)
- P3H4: (cell type enhanced, 58.1 nCPM)
- RCN3 (reticulocalbin 3): (cell type enhanced, 251.7 nCPM)
- KCNE4: (cell type enhanced, 103.3 nCPM)
- CALD1: (cell type enhanced, 4298.9 nCPM)
- ANGPTL6: (cell type enhanced, 19.4 nCPM)
- KDELR3: (cell type enhanced, 154.9 nCPM)
- ZNF70: (cell type enhanced, 25.8 nCPM)
- AEBP1: (cell type enhanced, 167.8 nCPM)
- GGT5: (cell type enhanced, 374.4 nCPM)
- HAND2: (cell type enhanced, 77.5 nCPM)
- SLC39A3: (cell type enhanced, 6.5 nCPM)
- ABCF2-H2BK1: (cell type enriched, 6.5 nCPM)
- MASP1: (cell type enhanced, 90.4 nCPM)
- CERCAM: (cell type enhanced, 148.5 nCPM)
- TGFBI (transforming growth factor beta induced): (cell type enhanced, 335.6 nCPM)
- OGN: (cell type enhanced, 251.7 nCPM)
- PRDM14: (group enriched, 6.5 nCPM)
- COLEC10 (collectin subfamily member 10): (cell type enhanced, 83.9 nCPM)
- C1QTNF1 (C1q and TNF related 1): (cell type enhanced, 154.9 nCPM)
- KCNK17: (cell type enhanced, 19.4 nCPM)
- CLEC20A: (cell type enhanced, 25.8 nCPM)
- PSMD9: (cell type enhanced, 25.8 nCPM)
- BGN: (cell type enhanced, 1097.3 nCPM)
- LRRC32: (group enriched, 64.5 nCPM)
- CCN5: (cell type enhanced, 187.2 nCPM)
- COL4A2: (cell type enhanced, 1220.0 nCPM)
- CCN1: (cell type enhanced, 1362.0 nCPM)
- TPM2: (group enriched, 2601.3 nCPM)
- LOXL2: (cell type enhanced, 264.6 nCPM)
- GPX7: (cell type enhanced, 77.5 nCPM)
- C7: (cell type enhanced, 761.7 nCPM)
- HGF: (cell type enhanced, 290.5 nCPM)
- PLA2G5: (cell type enhanced, 258.2 nCPM)
- SPARC: (cell type enhanced, 3982.6 nCPM)
- TIMP4: (cell type enhanced, 38.7 nCPM)
- HSPB6: (cell type enhanced, 264.6 nCPM)
- DDAH1: (cell type enhanced, 426.0 nCPM)
- CAVIN1: (cell type enhanced, 568.0 nCPM)
- MMP23B: (cell type enhanced, 6.5 nCPM)
- PRELP: (cell type enhanced, 219.5 nCPM)
- CKLF-CMTM1: (group enriched, 6.5 nCPM)
- NGF: (cell type enhanced, 129.1 nCPM)
- FBLN5: (group enriched, 464.7 nCPM)
- FAM163B: (group enriched, 25.8 nCPM)
- MEGF6: (cell type enhanced, 71.0 nCPM)
- COL14A1: (cell type enhanced, 529.3 nCPM)
- EHD2: (cell type enhanced, 135.6 nCPM)
- TCEAL4 (transcription elongation factor A like 4): (cell type enhanced, 1052.1 nCPM)
- EFEMP2: (cell type enhanced, 148.5 nCPM)
- THBS2: (cell type enhanced, 303.4 nCPM)
- NPY1R: (cell type enhanced, 96.8 nCPM)
- MSC: (cell type enhanced, 32.3 nCPM)
- FOXS1: (group enriched, 19.4 nCPM)
- LGALS1: (cell type enhanced, 6725.9 nCPM)
- SUSD2: (cell type enhanced, 51.6 nCPM)
- ENSG00000256646: (cell type enhanced, 6.5 nCPM)
- ITGA1: (cell type enhanced, 367.9 nCPM)
- CXCL12: (cell type enhanced, 348.6 nCPM)
- CCN4: (cell type enhanced, 38.7 nCPM)
- NEURL1B: (cell type enhanced, 142.0 nCPM)
- CRISPLD2: (cell type enhanced, 722.9 nCPM)
- PPP1R14A: (cell type enhanced, 994.0 nCPM)
- LOXL1: (cell type enhanced, 213.0 nCPM)
- COL1A1: (cell type enhanced, 6616.2 nCPM)
- NID1: (cell type enhanced, 335.6 nCPM)
- ADAMTSL2: (cell type enhanced, 135.6 nCPM)
- LASP1NB: (cell type enhanced, 25.8 nCPM)
- FXYD6: (cell type enhanced, 12.9 nCPM)
- LRRC15: (cell type enhanced, 6.5 nCPM)
- MRGPRF: (cell type enhanced, 64.5 nCPM)
- COL6A1: (cell type enhanced, 1065.0 nCPM)
- TAGLN: (group enriched, 8894.7 nCPM)
- PDGFRA: (group enriched, 154.9 nCPM)
- ITGA11: (cell type enhanced, 77.5 nCPM)
- PDZD4: (cell type enhanced, 19.4 nCPM)
- COL4A1: (cell type enhanced, 987.6 nCPM)
- LRFN3: (cell type enhanced, 19.4 nCPM)
- COL5A3: (cell type enhanced, 161.4 nCPM)
- LCT: (cell type enhanced, 6.5 nCPM)
- POGLUT2: (cell type enhanced, 19.4 nCPM)
- EFNB3: (cell type enhanced, 12.9 nCPM)
- S100A13: (cell type enhanced, 935.9 nCPM)
- KCND1: (cell type enhanced, 6.5 nCPM)
- SRPX: (cell type enhanced, 193.6 nCPM)
- TMEM240: (cell type enhanced, 19.4 nCPM)
- GFRAL: (cell type enhanced, 6.5 nCPM)
- ART4: (cell type enhanced, 77.5 nCPM)
- COL6A3: (cell type enhanced, 413.1 nCPM)
- ASPN (asporin): (cell type enhanced, 180.7 nCPM)
- NES: (cell type enhanced, 64.5 nCPM)
- DNASE1L3: (cell type enhanced, 116.2 nCPM)
- CNPY4: (cell type enhanced, 51.6 nCPM)
- ANO3: (cell type enhanced, 284.0 nCPM)
- FKBP10: (cell type enhanced, 135.6 nCPM)
- NME2: (cell type enhanced, 38.7 nCPM)
- HLX: (cell type enhanced, 25.8 nCPM)
- EMILIN1: (cell type enhanced, 180.7 nCPM)
- GPR176: (cell type enhanced, 109.7 nCPM)
- ELN: (cell type enhanced, 568.0 nCPM)
- FN1: (cell type enhanced, 1658.9 nCPM)
- THY1: (cell type enhanced, 284.0 nCPM)
- CTHRC1: (cell type enhanced, 277.6 nCPM)
- IGFBP7: (cell type enhanced, 7539.2 nCPM)
- SERPINE1 (serpin family E member 1): (cell type enhanced, 1065.0 nCPM)
- FMOD: (cell type enhanced, 109.7 nCPM)
- PCDHB12: (cell type enhanced, 6.5 nCPM)
- ACTA2: (group enriched, 7861.9 nCPM)
- TBXA2R: (cell type enhanced, 64.5 nCPM)
- TIMP1: (cell type enhanced, 3233.9 nCPM)
